pre-mRNA 5'-splice site binding
Candida albicans SC5314, Gene Ontology annotations

Binding to a pre-mRNA 5' splice site sequence.

Identifier: GO:0030627
Synonyms: pre-mRNA 5' splice site binding
Parent terms: is a pre-mRNA binding
Aspect: molecular function
Evidence codes: IBA biological aspect of ancestor; ISO sequence orthology

Genes annotated directly (5):
- CR_03190C_A: enables, ISO PMID:17956975
- C2_04070C_A: enables, ISO PMID:17956975
- CR_00500C_A: enables, ISO PMID:17956975
- PRP42 (mRNA splicing protein): contributes to, IBA
- PRP39 (Prp39p): contributes to, ISO PMID:17956975; IBA
